Organism: Homo sapiens
Source: miEAA, miRTarBase mature

microRNAs (1):
hsa-miR-335-5p

microRNA set: RP1
